# regulation of ubiquinone biosynthetic process

Organism: Saccharomyces cerevisiae S288C
Source: Gene Ontology annotations
Aspect: biological process
Evidence codes: IGI genetic interaction; IMP mutant phenotype

Any process that modulates the frequency, rate or extent of ubiquinone biosynthesis. Ubiquinone biosynthesis consists of the chemical reactions and pathways resulting in the formation of ubiquinone, a lipid-soluble electron-transporting coenzyme.

Genes annotated directly (2):
- PUF3 (mRNA-binding protein PUF3): involved in, IMP PMID:29248374
- RSP5 (NEDD4 family E3 ubiquitin-protein ligase): involved in, IGI with MGA2 PMID:18771750; IGI with SPT23 PMID:18771750; IMP PMID:18771750

Further genes annotated to more specific terms (2):
- FMP30 (N-acetylphosphatidylethanolamine-hydrolyzing phospholipase D)
- PTC7 (type 2C protein phosphatase PTC7)

Identifier: GO:0010795
Parent terms: is a regulation of ketone biosynthetic process
Regulates: regulates ubiquinone biosynthetic process
Child terms with annotated genes: negative regulation of ubiquinone biosynthetic process (1); positive regulation of ubiquinone biosynthetic process (1)
